Gene set: PMC6547541-13059 2019 1713 MOESM2 ESM.xlsx-PageRank DN-Unnamed 52
Species: Homo sapiens
Database: Enrichr library Rummagene signatures
Study: PMC6547541
Set type: gene sets mined from supplementary tables of open-access papers
Resource: https://rummagene.com/

Labelled down (100):
RBM14-RBM4, TRIM24, LMNA, HMGA1, SMO, ZNF205, MTA2, MKNK2, NSD3, USP21, RPL9, RTF1, STRAP, MAP3K5, NFXL1, MNX1, PIWIL2, TRIM8, ZBTB3, F2RL1, MNT, SCYL1, RAF1, POLD1, LEFTY1,
NR5A2, SOX8, TNFSF13, SF3B4, MEGF8, U2AF2, SMAD1, TP53INP1, PINK1, PSMB10, RGS2, PTK2B, TFAM, SCRT2, TNFRSF1B, NKX6-1, SMAD6, ETS1, THRAP3, TCF7L1, RBM39, KDM2A, NCOA2, RHOG, ZBTB16,
MRTFB, PTPN22, TBL1X, RAB27A, MED10, KAT5, NOP2, SIRT6, SORBS3, PRKD2, OVOL1, NPNT, SMARCB1, TCF3, SIRT7, SIX3, SNAPC5, PRKDC, MYBBP1A, MAML1, XRCC6, RALY, SMARCD3, TOP1, MET,
NFYC, RPS2, WWC1, NOS1, TRAF7, F2, SPRED2, RUVBL2, NFIA, TICAM1, H1-2, TBL1Y, RBM14, PCK1, SMARCA2, MAVS, STAT1, JUN, NFKBIB, SALL2, RB1CC1, TSKU, PRDM16, RNF41, PTPA
